# isopentenyl diphosphate biosynthetic process

Organism: Canis lupus familiaris
Source: Gene Ontology annotations
Aspect: biological process
Evidence codes: IBA biological aspect of ancestor; IEA electronic annotation

The chemical reactions and pathways resulting in the formation of isopentenyl diphosphate, an isomer of dimethylallyl diphosphate and the key precursor of all isoprenoids.

Genes annotated directly (1):
- IDI1 (isopentenyl-diphosphate delta isomerase 1): involved in, IBA; IEA

Further genes annotated to more specific terms (4):
- HMGCS1 (3-hydroxy-3-methylglutaryl-CoA synthase 1)
- MVD (mevalonate diphosphate decarboxylase)
- MVK (mevalonate kinase)
- PMVK (phosphomevalonate kinase)

Identifier: GO:0009240
Synonyms: IPP biosynthesis; IPP biosynthetic process; isopentenyl diphosphate anabolism; isopentenyl diphosphate biosynthesis; isopentenyl diphosphate formation; isopentenyl diphosphate synthesis
Parent terms: is a phospholipid biosynthetic process; is a isopentenyl diphosphate metabolic process; part of isoprenoid biosynthetic process
Child terms with annotated genes: isopentenyl diphosphate biosynthetic process, mevalonate pathway (4)
